# FOXP4 (forkhead box P4)

Organism: Homo sapiens
Source: ChEA3 tissue library, cervix
Content: genes co-expressed with the factor in samples of this tissue

Co-expressed genes (300):
NFIC, MLLT1, EPN1, CCDC97, FGFRL1, ZNF787, SAMD4B, NCOR2, RPL28, ZC3H18, TAF6, MBD6, BRD4, GATAD2A, PRCC, MEF2D, SCAF1, CHERP, RASIP1, SH3GL1, CIZ1, CNOT3, HSPB1, KCNAB2, ATXN2L,
ZMIZ2, ZNF865, NHERF2, MED25, RAD23A, FKBP8, SMARCA4, FBRSL1, SLC25A23, NPRL3, FLOT2, SHKBP1, SEMA3F, CRTC1, CCDC124, PKN1, AP2A1, SF3B4, PIP5K1C, ARPC1B, GTF2IRD1, SH2B2, CARM1, EIF4EBP1, PRR12,
HR, WIZ, PIK3R2, SLC25A6, PRKACA, STRN4, SEPTIN9, ZYX, SLX9, HNRNPUL1, PACS1, ATN1, CCDC85B, GIPC3, FURIN, SRM, GLIS2, TCF3, MDH2, NDUFB7, NHERF1, G6PD, CUX1, BTBD2, AC068134.10,
MARK4, KHSRP, NUP62, ENTREP3, ABCD1, PRRC2A, POM121C, MAP1S, ZNF358, GSK3A, PITX1, PPP2R1A, FHL3, PLD3, SYNPO, POLD2, POLR2E, PRKCSH, SYMPK, RAB11B, AKT1S1, PTPN23, SGTA, PPDPF, ORAI1,
CDC42EP1, TCEA2, UBE2S, CDIP1, TMEM86B, SLC35A4, BBLN, IDH3G, SNRNP70, SF3A1, PGAP6, CACTIN, PTBP1, PAK4, SRCAP, PCGF2, RRAS, PFN1, CREBBP, ARF1, ADGRE5, CDKN2A, PPP6R1, CRTC2, RNF187,
MED24, U2AF2, TTC24, NAPA, FMNL1, COPE, COTL1, LRP5, GZMM, TSKU, HSPBP1, ANKRD11, SAMD1, FXYD5, PHLDA3, JADE2, TECR, ELF4, RPS28, PLPPR2, ARHGAP1, SF3A2, NHSL3, UBAP2L, POLR1G,
WBP2, CCDC86, POLR2L, SLC35C1, B4GALT2, TCOF1, HCFC1, RANBP3, RASA3, ZNF579, GNB2, DDX54, ZBTB7B, AC112497.1, SKI, DDA1, GALNT2, GADD45GIP1, ELOB, TMEM92, INF2, TKT, CSPG5, CC2D1A, FOXM1,
ADCY7, BCL3, IQCE, PTMS, RAVER1, CTU1, RBM42, PEX6, PTOV1, FZR1, CCAR2, ARHGDIA, ATP6V0C, FBRS, ERGIC1, NDUFA3, RPL18, NOC4L, P2RY11, ASPHD1, MRPL4, HDC, SF1, OGDH, CAPNS1,
PRKCA, GLYR1, UBXN6, PYCR1, PITPNM1, NELFB, CYB5R3, MSLNL, CKB, SDF4, PPAN-P2RY11, CSNK1G2, CLPP, MCRIP2P1, EEFSEC, PDAP1, MAML1, TWF2, ITPK1, BCL7B, BICRA, POM121, LMAN2, DCTN1, HCN2,
ZBTB7A, SOX18, NACC1, NR1H2, RAB5C, NRADDP, RNF44, UBN1, PLK1, RTL8A, ACTN4, PDLIM7, FSCN1, VEGFB, KIF21B, NUCB1, GPC1, CAPG, BCAT2, HPCAL1, WBP1, EIF3G, AC005077.14, R3HCC1, SH2B1,
SP2, ZMIZ1, DOT1L, DAP, ZNRF2P1, ZNF784, NR2F6, SEC13, NOC2L, PLBD2, SIX2, EMD, CTBP1, MYBL2, DNAAF5, CDR2L, MTUS2, MIF, MT-ND4L, PLCD3, PI4KB, BAG6, CLPTM1, CTDNEP1, RPL8,
RPS16, CXXC5, EEF2, LTBP4, TMUB1, YIPF3, ECH1, EDC3, PSKH1, RNPEPL1, SUPT5H, TEKTIP1, SRPRA, STX1A, TEAD4, FAM222B, ST6GALNAC4, C3, RALY, CYBA, USF2, TRAF7, MXD4, CSNK1E, DCPS
